# response to gamma radiation (GO:0010332)

Organism: Caenorhabditis elegans
Source: WormEnrichr library GO Biological Process GeneRIF Predicted zscore
Set type: genes predicted for the term from their co-expression with genes already linked to it

Genes (200):
set-5, mel-28, F54E12.2, lex-1, lrg-1, dna-2, egl-45, K06B9.4, C28H8.3, nos-1, nefr-1, polq-1, C28A5.1, ocrl-1, sep-1, C27F2.7, morc-1, smgl-1, herd-1, T05H10.1, K12D12.5, F54B3.1, hcp-1, msh-5, Y110A7A.9,
F54D10.4, T14B4.1, zim-3, rpc-1, let-716, F25G6.9, F01G4.4, K11H3.4, B0001.2, xpd-1, ddx-19, ppw-2, M116.5, hcp-2, klp-19, mip-2, parg-1, clk-2, rde-1, mut-14, pold-1, rev-3, T23H2.3, hira-1, hpo-40,
pole-1, fln-1, tra-2, atl-1, tat-3, rrf-3, R10H10.7, htp-3, npp-6, C16A11.5, wrn-1, btf-1, dgk-4, gsox-1, npp-21, sin-3, adpr-1, T11G6.5, toe-1, pid-4, puf-8, ubr-5, D1044.6, rad-54.L, tpp-2,
F45F2.10, Y57A10A.1, ints-1, athp-2, C17G10.1, smc-6, ints-2, elpc-1, vps-18, H05L14.2, Y57A10A.4, rga-3, bath-14, apc-17, npp-14, vps-11, npp-12, C30G12.6, snpc-4, T26A5.2, B0511.12, Y57A10A.7, ego-1, ecps-1, C32D5.10,
rtel-1, smc-4, him-6, hrde-1, gcn-2, R119.1, Y53C10A.1, apc-1, hrpk-2, ubr-1, lotr-1, npp-9, vps-13A, catp-6, C09D4.4, R05D3.12, msh-6, T21B10.3, wago-1, cyk-3, drh-3, smg-3, K11H3.8, tim-1, R11D1.1,
K05C4.4, dhc-1, mtr-4, smgl-2, ZK688.5, par-4, hum-2, mre-11, citk-2, F26G1.1, tbcd-1, T24B8.7, ythc-2, cmtr-1, npp-3, bath-12, prg-2, Y37H2A.18, msh-2, rmh-1, C16A11.4, znfx-1, him-1, duo-1, coh-4,
nmy-2, isw-1, Y35H6.3, duo-3, bath-11, ubr-4, dars-2, Y71H2B.5, cua-1, cku-70, glp-1, rpn-2, psme-4, let-363, dcaf-1, zyg-9, vps-16, npp-10, T07C4.3, bath-34, bltp-2, C18H2.2, mut-7, H04D03.2, mask-1,
B0250.7, npp-15, scc-2, bath-7, ztf-20, sart-3, eel-1, heri-1, glh-3, prg-1, athp-1, aspm-1, F44E7.4, mlst-8, mip-1, trr-1, Y54E10A.11, met-2, pid-5, drp-1, rod-1, vps-8, spd-5, scc-3, rad-50
